Organism: Homo sapiens
Source: Harmonizome dataset Roadmap Epigenomics Histone Modification Site Profiles
Set type: histone modification site profile
Association: gene-histone modification site profile associations by modification of histone near gene in cell or tissue
Measurement: histone DNA-binding by ChIP-seq

Genes (159):
SNORD88B MIR939 SNORA63 SCARNA14 SNORA66 MIR4773-1 MIR21 SNORA55 SNORD114-17 ANP32A-IT1 MIR4458 LRP2BP ZNF439 SNORD58C MIR637 EPB41L1 MIR320D1 MIR671 VCPKMT UTRN KCNV2 MIR30D CATSPER3 SCARNA7 MIR4777
SNORD29 TSSK4 PCNAP1 KTI12 GNB3 MIR4718 MIR3130-1 MIR4685 RPA4 SNORD71 SNORD124 MIR1296 LOC100288123 SNORD73A LOC100129518 UBL4A TAS2R19 A1BG FAM174C OR1J2 SNORA4 FAM216B MIR4709 SNORD127 SNORD34
LOC100130705 SNORD22 MIR938 PRO0611 PFDN5 ADCY10 MIR186 SNORD107 SNORA10 OMP LXN MIR1236 HOXD4 PCA3 CYCSP52 RPL36AL MIR4730 MGAT2 SNORD97 SNORD119 REC8 MIR2467 MIR4676 SNORD31 TMED10P1
TIMM8B SF3B4 FLJ42393 MIR4653 SNORD108 MIR4473 GABRR2 SNORD87 SNORD15B SNORA58 MIR599 CLEC4A SDHD SCARNA5 UCP3 LOC728024 MIR665 PRKD3 HOXB5 KRT10-AS1 PWARSN ST7-AS2 MIR553 OCLM MIR1249
SNORA14A SNORD105B ZMAT2 MIR4315-2 ITPRIP AGER GANAB SNORD42A SNORD33 MIR3606 CLDN15 SNORD30 DPRXP4 SLC25A2 MIR103A1 MIR376A1 LOC100507346 C6orf163 MIR3129 MIR593 MIR875 MIR3714 PHC2 MIR4315-1 DOK3
SH3GL1P2 SNORD138 SNORA11 MIR4742 NDST1 SNORA49 ABHD16B ZNF117 MIR4773-2 MIR3117 SNORD83A CDR1 SNORD121A SNORD20 SNORD88A LOC653160 PHLPP2 SNORD114-14 MIR135A1 SLED1 POU5F1P4 MIR4672 SCRG1 HIGD1C MIR107
SNORD35A MIR3130-2 MIR3121 MIR103B1 EBLN2 DENND2A MIR548F5 MIR645 SNORD66

Set: H3K36me3_Adipose Derived Mesenchymal Stem Cell Cultured Cells
